# negative regulation of translational initiation

Organism: Schizosaccharomyces pombe
Source: Gene Ontology annotations
Aspect: biological process
Evidence codes: IBA biological aspect of ancestor

Any process that stops, prevents, or reduces the frequency, rate or extent of translational initiation.

Genes annotated directly (1):
- mpd2 (GYF domain protein): involved in, IBA

Further genes annotated to more specific terms (8):
hri2, set13, gcn2, sty1, sum3, hri1, sum2, gcn1

Identifier: GO:0045947
Synonyms: down regulation of translational initiation; down-regulation of translational initiation; downregulation of translational initiation
Parent terms: is a regulation of translational initiation; is a negative regulation of translation
Regulates: negatively regulates translational initiation
Child terms with annotated genes: negative regulation of translational initiation in response to stress (6); negative regulation of cytoplasmic translational initiation (8)
